microRNA set: positive regulation of bile acid biosynthetic process (GO:0070859)
Species: Mus musculus
Database: miEAA, GO Annotations indirect mature

microRNAs (1):
mmu-miR-15a-5p
